Organism: Homo sapiens
Source: Enrichr library GTEx Tissues V8 2023
Set type: genes expressed above or below average in a tissue or tissue sample
Resource: https://gtexportal.org/home/

Up-regulated or higher (100):
ABCA4, ADGRF1, ADGRF3, ALX1, AMACR, AQP2, AQP6, ATP6V0A4, ATP6V0D2, ATP6V1B1, ATP6V1G3, BKGD, BSND, CALB1, CDH16, CDH6, CLCNKA, CLCNKB, CLEC18C, CLNK, CRYAA, CUBN, CYP24A1, CYS1, DCDC2,
DMRT2, DUSP9, EMX1, ENAM, ESRRB, FOXI1, FRMD7, FXYD2, FXYD4, HNF1B, HOXB6, HOXD8, IL17RB, INSRR, KCNJ1, KCP, KIF12, KL, LRP2, LY6L, LYG1, MCCD1, NAT8, NPHS1, NPHS2,
OGDHL, OR4F29, PAQR5, PAX2, PDZK1, PDZK1IP1, PKHD1, PODXL, PSKH2, PTGER1, PTH1R, PTH2R, RBP5, RDH8, REN, RHBG, SLC12A1, SLC12A3, SLC13A1, SLC13A3, SLC14A2, SLC16A4, SLC17A1, SLC17A3, SLC22A11,
SLC22A12, SLC22A13, SLC22A2, SLC22A24, SLC22A6, SLC22A8, SLC34A1, SLC47A2, SLC4A9, SLC5A10, SLC5A2, SLC6A12, SLC6A13, SPP1, TINAG, TMEM101, TMEM213, TMEM252, TMEM52B, TMEM72, TNFSF15, TRPV5, UGT1A9, UGT2B7, UNC5CL

Set: Kidney - Cortex Female 50-59
